Organism: Homo sapiens
Source: Alliance of Genome Resources disease annotations
Evidence codes: IAGP association of genotype and phenotype; IDA direct assay; IEA electronic annotation; IEP expression pattern

Associated genes (56):
- ITPR3 (inositol 1,4,5-trisphosphate receptor type 3): marker, IEP PMID:36477942
- BNIP3L (BCL2 interacting protein 3 like): marker via orthology, IEA based on Bnip3l (Rno)
- UTS2 (urotensin 2): implicated, IAGP PMID:17327028
- GAD2 (glutamate decarboxylase 2): implicated, IDA PMID:18588707
- GCK (glucokinase): implicated, IAGP PMID:16752173; IAGP PMID:8495817
- INS (insulin): marker, IEP PMID:19269197
- ATP2B2 (ATPase plasma membrane Ca2+ transporting 2): marker, IEP PMID:36477942
- GGT1 (gamma-glutamyltransferase 1): marker, IEP PMID:18937705
- DNAH8 (dynein axonemal heavy chain 8): marker, IEP PMID:36477942
- S100G (S100 calcium binding protein G): marker, IEP PMID:36477942
- PLAT (plasminogen activator, tissue type): marker, IEP PMID:17259140
- INSR (insulin receptor): marker via orthology, IEA based on Insr (Rno) | implicated, IDA PMID:19179458
- OGG1 (8-oxoguanine DNA glycosylase): marker, IEP PMID:36477942
- VDR (vitamin D receptor): marker, IEP PMID:36477942
- ICAM1 (intercellular adhesion molecule 1): marker, IEP PMID:19343356; IEP PMID:17990298
- IL6 (interleukin 6): implicated, IDA PMID:19408175
- CDKAL1 (CDKAL1 threonylcarbamoyladenosine tRNA methylthiotransferase): implicated, IAGP PMID:19002430
- ATP2B4 (ATPase plasma membrane Ca2+ transporting 4): marker, IEP PMID:36477942
- IL10 (interleukin 10): marker, IEP PMID:18446686
- ATP2B3 (ATPase plasma membrane Ca2+ transporting 3): marker, IEP PMID:36477942
- RETN (resistin): marker, IEP PMID:19408175
- ATP2B1 (ATPase plasma membrane Ca2+ transporting 1): marker, IEP PMID:36477942
- RBP4 (retinol binding protein 4): marker, IEP PMID:35876300
- TCF7L2 (transcription factor 7 like 2): implicated, IAGP PMID:18984664
- TRPV5 (transient receptor potential cation channel subfamily V member 5): marker, IEP PMID:36477942
- INHBA (inhibin subunit beta A): marker, IEP PMID:14663836; IEP PMID:7852520
- SRRM1 (serine and arginine repetitive matrix 1): marker, IEP PMID:24308201
- MIR133A1 (microRNA 133a-1): marker via orthology, IEA based on Mir133a1 (Rno)
- TRPV6 (transient receptor potential cation channel subfamily V member 6): marker, IEP PMID:36477942
- HNF4A (hepatocyte nuclear factor 4 alpha): implicated, IAGP PMID:17407387 | marker via orthology, IEA based on Hnf4a (Rno)
- AHSG (alpha 2-HS glycoprotein): marker, IEP PMID:12153747
- ANGPTL6 (angiopoietin like 6): marker, IEP PMID:35876300
- RYR3 (ryanodine receptor 3): marker, IEP PMID:36477942
- ITPR2 (inositol 1,4,5-trisphosphate receptor type 2): marker, IEP PMID:36477942
- CALB1 (calbindin 1): marker, IEP PMID:36477942
- CYP27B1 (cytochrome P450 family 27 subfamily B member 1): marker, IEP PMID:36477942
- RYR1 (ryanodine receptor 1): marker, IEP PMID:36477942
- LIPC (lipase C, hepatic type): marker via orthology, IEA based on Lipc (Rno)
- APOD (apolipoprotein D): marker, IEP PMID:6828336
- LEP (leptin): marker, IEP PMID:19269197
- IGF1 (insulin like growth factor 1): marker, IEP PMID:17113804
- GH1 (growth hormone 1): marker, IEP PMID:3519044
- IGF1R (insulin like growth factor 1 receptor): marker via orthology, IEA based on Igf1r (Rno)
- RYR2 (ryanodine receptor 2): marker, IEP PMID:36477942
- HNF1A (HNF1 homeobox A): implicated, IAGP PMID:16752173
- CYP24A1 (cytochrome P450 family 24 subfamily A member 1): marker, IEP PMID:36477942
- ITPR1 (inositol 1,4,5-trisphosphate receptor type 1): marker, IEP PMID:36477942
- DCN (decorin): marker, IEP PMID:16630654
- GPX1 (glutathione peroxidase 1): implicated via orthology, IEA based on Gpx1 (Rno)
- ADIPOQ (adiponectin, C1Q and collagen domain containing): marker, IEP PMID:19626510 | marker via orthology, IEA based on Adipoq (Rno)
- CYP2R1 (cytochrome P450 family 2 subfamily R member 1): marker, IEP PMID:36477942
- MET (MET proto-oncogene, receptor tyrosine kinase): implicated via orthology, IEA based on Met (Mmu)
- HBB (hemoglobin subunit beta): implicated, IDA PMID:39262735
- CCL2 (C-C motif chemokine ligand 2): marker, IEP PMID:18702087
- IGFBP3 (insulin like growth factor binding protein 3): marker, IEP PMID:17113804
- LEPR (leptin receptor): implicated via orthology, IEA based on Lepr (Mmu)

Further genes annotated to more specific terms (1):
- DIS3L2 (DIS3 like 3'-5' exoribonuclease 2)

Disease: gestational diabetes
A diabetes mellitus that manifests during pregnancy.
Identifier: DOID:11714
Synonyms: GDM; gestational diabetes mellitus; maternal gestational diabetes mellitus; Pregnancy-Induced Diabetes
Parent terms: is a Pregnancy Complications; is a diabetes mellitus
Child terms with annotated genes: Fetal Macrosomia (1)
